Gene set: t821
Species: Homo sapiens
Database: Harmonizome dataset GeneRIF Biological Term Annotations
Set type: biological term
Association: gene-biological term associations from literature-supported statements describing functions of genes
Measurement: association by literature curation

Genes (37):
- ASXL1 (ASXL transcriptional regulator 1)
- BAALC (BAALC binder of MAP3K1 and KLF4)
- CD19 (CD19 molecule)
- CD79A (CD79a molecule)
- CDKN2A (cyclin dependent kinase inhibitor 2A)
- CSF1R (colony stimulating factor 1 receptor)
- CSF3 (colony stimulating factor 3)
- CTSG (cathepsin G)
- DNMT1 (DNA methyltransferase 1)
- DNMT3A (DNA methyltransferase 3 alpha)
- EP300 (EP300 lysine acetyltransferase)
- HRAS (HRas proto-oncogene, GTPase)
- IDH1 (isocitrate dehydrogenase (NADP(+)) 1)
- IDH2 (isocitrate dehydrogenase (NADP(+)) 2)
- JAK2 (Janus kinase 2)
- KIT (KIT proto-oncogene, receptor tyrosine kinase)
- KLF6 (KLF transcription factor 6)
- LCN2 (lipocalin 2)
- LDB1 (LIM domain binding 1)
- LMO2 (LIM domain only 2)
- LYL1 (LYL1 basic helix-loop-helix family member)
- LYZ (lysozyme)
- MPO (myeloperoxidase)
- NCAM1 (neural cell adhesion molecule 1)
- NF1 (neurofibromin 1)
- PAX5 (paired box 5)
- POU4F1 (POU class 4 homeobox 1)
- RUNX1 (RUNX family transcription factor 1)
- RUNX1T1 (RUNX1 partner transcriptional co-repressor 1)
- RUNX3 (RUNX family transcription factor 3)
- RUVBL1 (RuvB like AAA ATPase 1)
- SFRP1 (secreted frizzled related protein 1)
- SPI1 (Spi-1 proto-oncogene)
- TCF12 (transcription factor 12)
- TCF3 (transcription factor 3)
- TET2 (tet methylcytosine dioxygenase 2)
- TP53 (tumor protein p53)
